GO term: UDP-xylose transmembrane transport
Species: Drosophila melanogaster
Database: Gene Ontology annotations
Description: The directed movement of UDP-xylose into, out of or within a cell, or between cells, by means of some agent such as a transporter or pore. UDP-xylose is a substance composed of xylose in glycosidic linkage with uridine diphosphate.
Identifier: GO:0015790
Parent terms: is a pyrimidine nucleotide-sugar transmembrane transport
Aspect: biological process
Evidence codes: IDA direct assay; IEA electronic annotation; ISS sequence or structural similarity

Genes annotated directly (3):
- CG14511 (uncharacterized protein): involved in, IEA
- Efr (ER GDP-fucose transporter): involved in, IDA PMID:19948734; ISS
- frc (fringe connection): involved in, IDA PMID:11533660
